Organism: Saccharomyces cerevisiae S288C
Source: Gene Ontology annotations
Aspect: cellular component
Evidence codes: IBA biological aspect of ancestor; IDA direct assay; IEA electronic annotation; IPI physical interaction

Genes annotated directly (2):
- PFK1: part of, IDA PMID:21241708; IPI PMID:21241708; IDA PMID:4271029; IDA PMID:6231961; 2 more
- PFK2: part of, IDA PMID:21241708; IPI PMID:21241708; IDA PMID:4271029; IDA PMID:6231961; 2 more

GO term: 6-phosphofructokinase complex
A protein complex that possesses 6-phosphofructokinase activity; homodimeric, homooctameric, and allosteric homotetrameric forms are known.
Identifier: GO:0005945
Parent terms: is a transferase complex, transferring phosphorus-containing groups; part of cytosol
